Organism: Homo sapiens
Source: LncTarD

Negatively regulated targets (2):
- CDKN1A (cyclin dependent kinase inhibitor 1A): Colorectal cancer, cell proliferation(+);apoptosis process(-); PMID 30343528
- YWHAH (tyrosine 3-monooxygenase/tryptophan 5-monooxygenase activation protein eta): Thyroid cancer, sponge, cell proliferation(+);cell migration(+); PMID 33272009

Regulator (lncRNA or gene): MAPKAPK5-AS1 (MAPKAPK5 antisense RNA 1)
